# phospholipid biosynthetic process

Organism: Homo sapiens
Source: Gene Ontology annotations
Aspect: biological process
Evidence codes: IDA direct assay; IEA electronic annotation; ISS sequence or structural similarity; NAS non-traceable author statement; TAS traceable author statement

The chemical reactions and pathways resulting in the formation of a phospholipid, a lipid containing phosphoric acid as a mono- or diester.

Genes annotated directly (10):
- AGPAT3 (1-acylglycerol-3-phosphate O-acyltransferase 3): involved in, NAS PMID:15367102
- AGPAT4 (1-acylglycerol-3-phosphate O-acyltransferase 4): involved in, NAS PMID:15367102
- AGPAT5 (1-acylglycerol-3-phosphate O-acyltransferase 5): involved in, NAS PMID:15367102
- FADS1 (fatty acid desaturase 1): involved in, TAS PMID:10601301
- FLVCR1 (FLVCR choline and heme transporter 1): involved in, IDA PMID:38693265
- LPCAT1 (lysophosphatidylcholine acyltransferase 1): involved in, ISS; IEA
- MBOAT1 (membrane bound glycerophospholipid O-acyltransferase 1): involved in, ISS; IEA
- PCYT2 (phosphate cytidylyltransferase 2, ethanolamine): involved in, TAS PMID:9083101
- PIP5K1A (phosphatidylinositol-4-phosphate 5-kinase type 1 alpha): involved in, IDA PMID:15157668
- PLD6 (phospholipase D family member 6): involved in, IDA (part of mitochondrial fusion) PMID:17028579

Genes annotated directly: involved in, IEA (14):
PISD, GPAM, PPARD, CRLS1, AGPAT1, FITM1, CDIPT, PLAAT3, SELENOI, GPAT3, CHPT1, CEPT1, AGPAT2, ISYNA1

Further genes annotated to more specific terms (212):
PI4KB, HYCC2, KDSR, PLD2, DGKI, CHAT, PI4KA, HDHD5, SLC30A5, PNPLA3, PIP5K1C, ATG14, SGMS1, DOLPP1, OCRL, DGKQ, PIGH, SPTLC1, TMEM150A, DOLK, IP6K2, CERS4, PIP4K2A, PCYT1B, PIGG,
PITPNM2, PIGW, MTMR1, PIK3C2A, PGS1, PI4K2B, PCYT1A, PLSCR1, FAR1, PLEKHA1, PGAP2, CERT1, PTDSS2, ACP6, TTC7A, INPP4A, INPP5E, GNPAT, SYNJ2, ABCA8, PTPRQ, PI4K2A, ETNK2, PIPSL, DHDDS,
STARD7, MTMR7, SBF1, MFSD2A, INPP5D, ETNK1, PLEKHA8, MTM1, HMGCS1, CERS5, PIK3CB, HMGCR, PIP4K2B, VAC14, BMX, APOA2, PITPNM1, TTC7B, FIG4, DGKE, EFR3B, PGAP3, PITPNC1, LPCAT2, GPAT4,
DGKD, INPP5J, ITPKC, MTMR12, DPM3, PTDSS1, PIK3C3, PIGL, INPPL1, LIPI, MTMR6, PIP5KL1, PIGM, IP6K1, CPNE3, DGKG, PGAP4, PCTP, SGMS2, PIGK, LIPH, ABHD4, PI4KAP2, ABHD8, GGPS1,
GPAT2, PIGY, SPTLC2, ALOX15, STARD10, PIK3R1, ABHD5, PIK3C2B, PIGS, SAMD8, LCLAT1, PIP5K1B, CPNE7, CPNE6, HYCC1, PIGQ, ARV1, NUS1, OSBP, IP6K3, SLC44A3, SRD5A3, PEMT, SLC44A4, SLC44A2,
DGKZ, MTMR3, DEGS1, PIGX, LCAT, PIK3CA, CERS1, PIGV, PIP4K2C, PITPNM3, SACM1L, SLC44A1, PIK3CG, MVD, PIK3CD, MTMR4, SYNJ1, TPTE2, PMVK, PLD1, UVRAG, CDS1, ABHD3, ITPKA, PIK3R3,
CHKA, IMPA1, DGKB, DGKK, PIGP, PIGO, PIKFYVE, DGKH, MTMR9, LPCAT4, LPCAT3, INPP4B, PIGB, PTPMT1, EFR3A, TAMM41, ATM, PIGT, CPNE1, PIGF, INPP5F, MBOAT7, SLC44A5, MTMR2, PIGC,
SPTSSA, IMPA2, RUFY1, SPHK2, CWH43, INPP5K, MTMR14, PIGU, DPM2, DGKA, MPPE1, PIK3R4, BECN1, DPM1, IDI1, IDI2, MVK, CDS2, PTEN, ITPKB, PLEKHA4, PIGZ, CHKB, PLA2G4A, PIGA,
APOA1, PIK3C2G, FDPS, PIGN, CLN3, SMG1, VAPA, PLCG2, PLEKHA3, DHRSX, PLA2G4C, GPAA1

Identifier: GO:0008654
Synonyms: phospholipid anabolism; phospholipid biosynthesis; phospholipid formation; phospholipid synthesis
Parent terms: is a phospholipid metabolic process; is a lipid biosynthetic process; is a organophosphate biosynthetic process
Child terms with annotated genes: dolichyl diphosphate biosynthetic process (2); sphinganine-1-phosphate biosynthetic process (1); sphingomyelin biosynthetic process (15); isopentenyl diphosphate biosynthetic process (7); geranyl diphosphate biosynthetic process (2); geranylgeranyl diphosphate biosynthetic process (8); dolichyl monophosphate biosynthetic process (9); trans, trans-farnesyl diphosphate biosynthetic process (2); glycerophospholipid biosynthetic process (196); dimethylallyl diphosphate biosynthetic process (2); dolichol phosphate mannose biosynthetic process (3)
